rna polymerase ii transcription regulatory region sequence-specific dna binding transcription factor activity involved in negative regulation of transcription
Homo sapiens, Harmonizome dataset GO Molecular Function Annotations

Interacting selectively and non-covalently with a sequence of DNA that is in the regulatory region for RNA polymerase II (RNAP II) in order to stop, prevent, or reduce the frequency, rate or extent of transcription from an RNA polymerase II promoter. (Gene Ontology, GO_0001227)

Link: http://amigo.geneontology.org/amigo/term/GO:0001227
Set type: molecular function
Association: gene-molecular function associations from curated gene annotations
Measurement: association by literature curation

Genes (124):
- AEBP1 (AE binding protein 1)
- AEBP2 (AE binding protein 2)
- ARHGAP35 (Rho GTPase activating protein 35)
- ARID5B (AT-rich interaction domain 5B)
- ARX (aristaless related homeobox)
- ASCL1 (achaete-scute family bHLH transcription factor 1)
- ASCL2 (achaete-scute family bHLH transcription factor 2)
- ATF3 (activating transcription factor 3)
- BACH1 (BTB domain and CNC homolog 1)
- BACH2 (BACH transcriptional regulator 2)
- BATF3 (basic leucine zipper ATF-like transcription factor 3)
- BCL11A (BCL11 transcription factor A)
- BCL6 (BCL6 transcription repressor)
- BHLHE40 (basic helix-loop-helix family member e40)
- BHLHE41 (basic helix-loop-helix family member e41)
- CC2D1A (coiled-coil and C2 domain containing 1A)
- CC2D1B (coiled-coil and C2 domain containing 1B)
- CDX2 (caudal type homeobox 2)
- CGGBP1 (CGG triplet repeat binding protein 1)
- CHCHD3 (coiled-coil-helix-coiled-coil-helix domain containing 3)
- CREBBP (CREB binding lysine acetyltransferase)
- CTCF (CCCTC-binding factor)
- DACH1 (dachshund family transcription factor 1)
- DLX4 (distal-less homeobox 4)
- E2F7 (E2F transcription factor 7)
- E2F8 (E2F transcription factor 8)
- E4F1 (E4F transcription factor 1)
- EN1 (engrailed homeobox 1)
- ESRRA (estrogen related receptor alpha)
- ESX1 (ESX homeobox 1)
- ETS2 (ETS proto-oncogene 2, transcription factor)
- ETV6 (ETS variant transcription factor 6)
- ETV7 (ETS variant transcription factor 7)
- FOXD3 (forkhead box D3)
- FOXO1 (forkhead box O1)
- FOXO3 (forkhead box O3)
- FOXP2 (forkhead box P2)
- FOXP4 (forkhead box P4)
- GATA1 (GATA binding protein 1)
- GATA3 (GATA binding protein 3)
- GCFC2 (GC-rich sequence DNA-binding factor 2)
- GFI1 (growth factor independent 1 transcriptional repressor)
- GLIS1 (GLIS family zinc finger 1)
- GLIS3 (GLIS family zinc finger 3)
- GZF1 (GDNF inducible zinc finger protein 1)
- HAND1 (heart and neural crest derivatives expressed 1)
- HES1 (hes family bHLH transcription factor 1)
- HES5 (hes family bHLH transcription factor 5)
- HHEX (hematopoietically expressed homeobox)
- HMGA2 (high mobility group AT-hook 2)
- HOXD9 (homeobox D9)
- HSF1 (heat shock transcription factor 1)
- IFI16 (interferon gamma inducible protein 16)
- INSM1 (INSM transcriptional repressor 1)
- KLF12 (KLF transcription factor 12)
- MITF (melanocyte inducing transcription factor)
- MKX (mohawk homeobox)
- MLX (MAX dimerization protein MLX)
- MNT (MAX network transcriptional repressor)
- MSC (musculin)
- MSX1 (msh homeobox 1)
- MSX2 (msh homeobox 2)
- MXD1 (MAX dimerization protein 1)
- MYPOP (Myb related transcription factor, partner of profilin)
- MZF1 (myeloid zinc finger 1)
- NACC2 (NACC family member 2)
- NEUROG3 (neurogenin 3)
- NFATC2 (nuclear factor of activated T cells 2)
- NFATC4 (nuclear factor of activated T cells 4)
- NFE2L3 (NFE2 like bZIP transcription factor 3)
- NFIL3 (nuclear factor, interleukin 3 regulated)
- NFKB1 (nuclear factor kappa B subunit 1)
- NFX1 (nuclear transcription factor, X-box binding 1)
- NFXL1 (nuclear transcription factor, X-box binding like 1)
- NKX3-2 (NK3 homeobox 2)
- NKX6-1 (NK6 homeobox 1)
- NR1D1 (nuclear receptor subfamily 1 group D member 1)
- NR2E1 (nuclear receptor subfamily 2 group E member 1)
- NR2F6 (nuclear receptor subfamily 2 group F member 6)
- OVOL1 (ovo like transcriptional repressor 1)
- PAX4 (paired box 4)
- PAX6 (paired box 6)
- PAXBP1 (PAX3 and PAX7 binding protein 1)
- PCGF6 (polycomb group ring finger 6)
- POU4F2 (POU class 4 homeobox 2)
- PPARA (peroxisome proliferator activated receptor alpha)
- PRDM1 (PR/SET domain 1)
- PRDM5 (PR/SET domain 5)
- RCOR1 (REST corepressor 1)
- RELA (RELA proto-oncogene, NF-kB subunit)
- REST (RE1 silencing transcription factor)
- SATB1 (SATB homeobox 1)
- SCRT2 (scratch family transcriptional repressor 2)
- SKIL (SKI like proto-oncogene)
- SNAI1 (snail family transcriptional repressor 1)
- SNAI2 (snail family transcriptional repressor 2)
- SP3 (Sp3 transcription factor)
- SPI1 (Spi-1 proto-oncogene)
- SREBF2 (sterol regulatory element binding transcription factor 2)
- TBX2 (T-box transcription factor 2)
- TBX3 (T-box transcription factor 3)
- TCF21 (transcription factor 21)
- TCF3 (transcription factor 3)
- TFAP2A (transcription factor AP-2 alpha)
- TFAP2C (transcription factor AP-2 gamma)
- TGIF1 (TGFB induced factor homeobox 1)
- YBX3 (Y-box binding protein 3)
- YLPM1 (YLP motif containing 1)
- YY1 (YY1 transcription factor)
- ZBTB16 (zinc finger and BTB domain containing 16)
- ZBTB20 (zinc finger and BTB domain containing 20)
- ZBTB4 (zinc finger and BTB domain containing 4)
- ZFP90 (ZFP90 zinc finger protein)
- ZFPM1 (zinc finger protein, FOG family member 1)
- ZFPM2 (zinc finger protein, FOG family member 2)
- ZGPAT (zinc finger CCCH-type and G-patch domain containing)
- ZKSCAN3 (zinc finger with KRAB and SCAN domains 3)
- ZNF148 (zinc finger protein 148)
- ZNF217 (zinc finger protein 217)
- ZNF219 (zinc finger protein 219)
- ZNF281 (zinc finger protein 281)
- ZNF350 (zinc finger protein 350)
- ZNF536 (zinc finger protein 536)
- ZNF746 (zinc finger protein 746)
